Organism: Bos taurus
Source: Gene Ontology annotations
Aspect: biological process
Evidence codes: IEA electronic annotation; ISS sequence or structural similarity

Genes annotated directly (4):
- LAMA1 (laminin subunit alpha 1): involved in, IEA
- LAMA5 (laminin subunit alpha 5): involved in, IEA
- PHOX2B (paired like homeobox 2B): involved in, IEA
- TCF21 (transcription factor 21): involved in, ISS

Further genes annotated to more specific terms (38):
ABCA3, ALDH1A3, ANO1, BAG6, BLOC1S6, BMP4, BMPR2, CCDC40, CEBPA, CHD7, CHI3L1, CLDN18, CTSH, DNAAF1, FGF10, FGF7, FOXF1, FOXJ1, GRHL2, IGFBP5, LOXL3, MMP14, MSC, MSX1, NFIB,
NPHP3, PKD1, PKDCC, PROX1, RAB3A, RCN3, SFTPD, SIX1, SIX4, STRA6, TBX2, WNT5A, YWHAZ

GO term: respiratory system development
The progression of the respiratory system over time from its formation to its mature structure. The respiratory system carries out respiratory gaseous exchange.
Identifier: GO:0060541
Parent terms: is a system development; is a animal gross anatomical part developmental process
Child terms with annotated genes: lung development (32); nose development (6); trachea development (2); diaphragm development (3)
